Organism: Homo sapiens
Source: ChEA3, Enrichr query co-occurrence library
Content: the 300 genes that most often appear with the factor in gene lists submitted for enrichment analysis

Co-occurring genes (296):
GATA4, HNF4A, GATA6, GATA3, FOXA1, CDX1, KLF5, PAX6, FOXA2, FOS, TBX3, SOX2, FZR1, ELF3, KLF4, KRT8, NCOA3, PDHX, KRT19, MYC, RUNX1, LEF1, MYB, PPARG, PITX2,
HNF1B, BHLHE40, BMP4, PTP4A3, GATA2, EFNA2, CEBPA, MSX1, MECOM, TINAGL1, HOOK2, EOMES, KRT18, AURKB, EGR1, PDGFRA, EPCAM, TMPRSS2, CCND1, SOX9, MEIS1, GDF15, MSX2, ESR1, FGFR2,
HAND1, IGF2, GBX2, SP5, FOXQ1, TFAP2A, HOXA10, NR5A2, JUN, DSP, MEIS2, SLC6A2, ERBB3, ONECUT2, CDKN1A, MNX1, FOXC1, CLDN3, NR2F2, HOXB5, PROX1, MAFB, HOXB13, PITX1, CCND2,
CYP1B1, ATF3, ISL1, CLDN4, SOX17, PAX2, IHH, INSM1, FGFR3, ID1, HOOK1, EVX1, HMGA2, ONECUT1, PRDM1, CLDN7, ID2, TWIST1, HOXB9, HOXB6, GATD3, EPAS1, HOXA5, TSPAN8, HOXB8,
CDH17, NR5A1, SNAI1, CXCL10, TBXT, WT1, PROM1, HOXA9, SOCS3, CELSR1, ETS1, DLX3, HMGCS2, ASCL2, PPP1R1B, SOX4, LGALS3, VIL1, TCF7L2, VSIG2, MYCN, SGK3, HOXC6, KHSRP, PAX3,
IRF1, HOXC8, NOTCH1, DDR2, CACNA1A, PXDN, CEBPD, SPINK1, ANPEP, DUSP6, TFAP2C, BMP7, HOXA1, EGFR, HOXA13, AXIN2, IGFBP3, ZFHX3, DKK1, HHAT, REXO2, GPX2, DLK1, VDR, NR4A2,
GATA5, ZBTB16, WNT5A, HOXB2, SNAI2, HNF1A, HOXB7, CCN1, S100G, DLEC1, SOAT2, FOSL2, KLF6, DLL1, HOXB3, BCL6, NPPC, FOXO1, POU5F1, HOXA7, NFATC1, FN1, SOX11, F2RL1, SATB2,
PRDM16, IGFBP5, LMX1B, FOXD3, SMAD3, SP8, BTG2, COL2A1, PAX5, MELTF, PRR15L, GRHL2, POU3F2, ID3, PCDH1, ADRA2A, ATOH1, DACH1, GFI1, CDKN2A, CXCL12, IRF8, FOXB1, ETS2, SGK1,
IGF2BP1, FOXF2, HOXC13, FOXC2, CKB, KRT7, ESRP1, HOXA3, DDC, POLR2D, IRX3, EBF1, FLI1, NDRG1, CCN2, HOXA4, FGFR1, HOXD11, OSER1, PLPPR3, IRF6, MRTFA, CHEK2, LGALS4, MMP2,
BCL11A, SOX21, VIM, THBS1, LGALS13, HOXA2, CYP26A1, HOXD10, STAT3, PRSS8, NEURL1, EFNA1, CFTR, TBX2, GRB7, SIX1, TFCP2L1, BMP2, GPRC5C, ZIC2, EN1, ST14, DDIT4, NTRK2, OTX2,
HOXC4, CDK6, FZD9, NR2F1, LRP2, MMP9, TXNIP, ZFP36L2, GPRC5A, NFIB, PMEL, GAD1, HOXD9, SMAD6, TGFBI, LHX1, HOXC9, EN2, HOXA11, BCL11B, FST, RUNX2, FOXF1, CD44, BCL2,
EGR2, EPHA2, BCL3, LMO2, HOXD8, HOXD13, RUNX3, WNT3, PRR15, MLF2, CDH15, ALX1, SPARC, TP53, KDR, LOXL2, PAX7, HOXB4, APOB, CXCR4, PRRX1

Transcription factor: CDX2 (caudal type homeobox 2)
